GB1
Homo sapiens, Harmonizome dataset DepMap CRISPR Gene Dependency

cell line derived from central nervous system (Cancer Cell Line Encyclopedia)

Link: https://depmap.org/portal/cell_line/ACH-000738
Set type: cell line
Association: gene-cell line associations by sensitivity of cell line to gene knockdown
Measurement: relative cell proliferation

Genes (186):
ARFGEF1, SETD6, SOX3, DDIT3, MAP3K1, PDE1B, NAB2, APOF, VSTM4, PRSS54, GLI1, ARHGAP9, MAP2K7, RNF41, AAAS, SALL2, NMS, MYLK3, HBS1L, STAT6, SH3PXD2A, KRT72, AIP, PINX1, PPP1R1A,
MTO1, SCAF4, PCDHA9, CEP68, TP53TG5, PRKAR1A, CEP44, CEP120, CAPNS2, GTPBP8, CSPG5, SACS, RRP8, MTIF3, XKR8, CREBZF, COL13A1, PET100, CSK, EXT2, CD44, COQ3, JTB, CA14, TBCCD1,
MBD6, UBXN11, GTF3C6, WNT10B, GIMAP6, PHOSPHO1, SLC35A2, NUBPL, GLIS3, PRCD, DIS3L2, GTPBP10, TRIR, CHST1, PDGFB, MTERF3, ATP5MGL, GFM2, MRM3, BOLA3, KIAA1671, NDUFAF6, RTN4IP1, GPR45, RILPL1,
NDUFAF7, CYTH3, AASDHPPT, MRPL13, CREB5, NDUFA10, IPCEF1, CISH, MTERF4, SOCS5, CENPU, TFB1M, SLC46A2, TREM1, NDUFB2, TEAD1, KRT14, PDSS2, NDUFV2, MDC1, IQCF1, TRH, CTXN3, CEP295, ACAD9,
POC1A, TMEM242, CPAP, ARID1A, COQ5, KIFC3, FOXM1, KPNA2, LEMD2, KBTBD13, NUP188, MRPL52, COA6, ZSCAN20, NDUFC1, TRUB2, GATB, IER3, NDUFA5, RNF10, KDSR, SOWAHA, RCAN3, IBA57, GRSF1,
CENPO, FKBP15, POU2F1, ATP5PO, SYCN, PTGER2, USB1, RTL8A, THNSL2, MIPEP, SNX15, TRIM72, GSC2, SMYD5, PDX1, PTF1A, C3orf38, RGCC, CAB39, CARS2, PYURF, FIS1, NDUFA1, USP35, CD52,
ZBTB39, MT1G, TUT4, NUP35, NDUFS7, GJA1, EHHADH, NDUFAF4, POLR3D, PALB2, TEDC1, MRPS17, SLC35B2, CBLN4, PRDM15, RBM34, NRTN, ANKRD23, OR3A1, PRADC1, MRM2, NSMCE4A, SERPINC1, PLA2G12B, ZBTB46,
DIDO1, NDUFA9, SPCS1, MT1A, CDK2AP1, MTRF1L, GPSM2, ODR4, RPUSD3, OXSM, NFU1
